Organism: Xenopus tropicalis
Source: Alliance of Genome Resources disease annotations
Evidence codes: IEA electronic annotation

Associated genes (3):
- zfhx3 (zinc finger homeobox 3): implicated via orthology, IEA based on ZFHX3 (Hsa), zfh2 (Dme)
- zfhx4 (zinc finger homeobox 4): implicated via orthology, IEA based on zfh2 (Dme)
- zfhx2 (zinc finger homeobox 2): implicated via orthology, IEA based on zfh2 (Dme)

Disease: spinocerebellar ataxia 4
An autosomal dominant cerebellar ataxia that is characterized by progressive ataxia, dysarthria and peripheral neuropathy that has material basis in heterozygous trinucleotide repeat expansion (GGCn) in the ZFHX3 gene on chromosome 16q22.
Identifier: DOID:0050957
Synonyms: SCA4; spinocerebellar ataxia, autosomal dominant, with sensory axonal neuropathy; spinocerebellar ataxia type 4
Parent terms: is a autosomal dominant cerebellar ataxia
